Organism: Homo sapiens
Source: DisGeNET, all sources
Class: Disease or Syndrome

Score below 0.1, mostly text-mined (46):
- NPPB (natriuretic peptide B)
- AVP (arginine vasopressin)
- CRP (C-reactive protein)
- LCN2 (lipocalin 2)
- REN (renin)
- ALB (albumin)
- BCHE (butyrylcholinesterase)
- MME (membrane metalloendopeptidase)
- PRIMA1 (proline rich membrane anchor 1)
- ADM (adrenomedullin)
- AGT (angiotensinogen)
- AVPR1A (arginine vasopressin receptor 1A)
- ERCC8 (ERCC excision repair 8, CSA ubiquitin ligase complex subunit)
- CSH1 (chorionic somatomammotropin hormone 1)
- CSH2 (chorionic somatomammotropin hormone 2)
- CST3 (cystatin C)
- ACE (angiotensin I converting enzyme)
- EMP1 (epithelial membrane protein 1)
- F8 (coagulation factor VIII)
- FABP1 (fatty acid binding protein 1)
- FABP3 (fatty acid binding protein 3)
- HP (haptoglobin)
- HSPA5 (heat shock protein family A (Hsp70) member 5)
- HSPA9 (heat shock protein family A (Hsp70) member 9)
- IGFBP7 (insulin like growth factor binding protein 7)
- IL1B (interleukin 1 beta)
- IL10 (interleukin 10)
- LGALS3 (galectin 3)
- LRPAP1 (LDL receptor related protein associated protein 1)
- NR3C2 (nuclear receptor subfamily 3 group C member 2)
- PGF (placental growth factor)
- REG1A (regenerating family member 1 alpha)
- RLN2 (relaxin 2)
- SHBG (sex hormone binding globulin)
- SLC2A4 (solute carrier family 2 member 4)
- SLC5A2 (solute carrier family 5 member 2)
- TIMP2 (TIMP metallopeptidase inhibitor 2)
- TNF (tumor necrosis factor)
- TNNI3 (troponin I3, cardiac type)
- SELENBP1 (selenium binding protein 1)
- GAL3ST1 (galactose-3-O-sulfotransferase 1)
- SLC35A1 (solute carrier family 35 member A1)
- CCHCR1 (coiled-coil alpha-helical rod protein 1)
- CASZ1 (castor zinc finger 1)
- HLP (hyperkeratosis lenticularis perstans)
- CST12P (cystatin 12, pseudogene)

Disease: ADHF
UMLS: C1609524
